ZNF730 (zinc finger protein 730)
Homo sapiens, ChEA3 tissue library, liver

Content: genes co-expressed with the factor in samples of this tissue

Co-expressed genes (300):
ZNF518B SLC39A10 ZNF711 DCP2 LIN28B SNX6P1 MYO9A IGF2BP1 KDM3B ZGRF1 ZNF100 PLAG1 SMARCA5 SCAF8 H4C5 ZNF551 MSH6 SMARCAD1 OTUD3 PRR14L PIKFYVE ZSCAN23 CPAP NSD1 RANBP2
MIB1 KDM5B H2AC21 SBNO1 CEP192 TET1 MYH10 DDX52 FAR1 CEP152 HIC2 ZNF738 H4C11 ZNF724 BRCA2 MGA USP24 LRP2 H2BC26 CBX5 GSTCD TRIM59 ZBTB34 CAND1 SCML2
FANCD2 TPR WDHD1 ZNF714 H2BC8 DHX9 ZIK1 H4C2 POMK ZNF772 USP51 ZNF850 FOCAD DHX15 POLQ PLK4 ZSCAN12 H3C11 RIF1 HERC2 BTRC MATR3 BNIP3P17 FZD3 KIDINS220
CA8 CEP350 DIAPH3 AF131215.1 MED23 PTPN13 BRWD3 ARHGAP19 CENPE MTF2 SKIC3 ZNF614 BLM GAPVD1 JARID2 TAFA2 PPIP5K2 NSD2 IREB2 ASCC3 ZNF286A XPO4 N4BP2 INTS6L LIG3
DNAJC6 AMMECR1 TOP2B H2AC8 CNOT1 CEP97 CLCN3 BMP2K MMS22L ZNF737 KIF15 KNTC1 DCAF16 H2BC14 ZNF43 KIF18A REST RPS3A HNRNPA1 ZNF625 POLR2B TSPYL3 OSBPL8 ANKRD27 ZNF426
RPS8 ZNF431 H2BC6 CLTC HFM1 GAB1 ESRRG PHF6 H4C16 PHIP RP11-10L12.2 SENP6 ANAPC1 RAG2 SENP5 LRBA NUP133 HELLS ZNF124 DDB1 H2BC7 SP3 ZNF207 KDM5A H2AC10P
CENPI H3C6 SMC2 SACK1A H2BC15 PLEKHA8 H2AC25 AQR NAALAD2 SPART CKAP5 SPECC1 ZNF607 UBR5 USP34 AC004381.6 ZNF320 PCDH7 VPS13A ATP6V0A2 SLC36A1 RPL13A ACVR2B NAA15 H3C8
CHD7 FBXO5 H2BC27P FUBP1 TTK MAGED4 SACK1F RP11-255H23.2 ZNF451 HIPK1 MEX3C RAVER2 UBR1 H1-3 AP004290.1 SMCHD1 PLCG2 CHD4 ALMS1 ASPM DYRK1A QRICH1 ZNF678 FREM2 G2E3
LARS1 IARS1 STXBP5 SF3B1 RNF144A RP11-767L7.1 ITGA4 LMO2 RBM15 STIL FEM1B SKA1 USP46 ZKSCAN5 GTF3C3 PIP5K1B DPY19L2P1 MED13L SP4 KIF11 ZNF93 GDAP2 RAPGEF2 DMXL1 H1-4
ADNP2 DDX6 H1-2 H2AC20 CEP295 ENTPD4 ZFYVE26 TTF2 MTMR8 NBAS HPGDS EPHA4 CYTL1 BUB1 RFESD CENPF RALGAPB KIF20B KBTBD8 HAUS6 H2BC10 KIF24 KNL1 H1-5 RBBP8P1
INPP5F H4C1 BCLAF1 NUDT4 SPAG5 TAS2R64P CCDC136 STAG2 SF3B3 UBE4B GATA5 MAP3K4 TOPBP1 YOD1 SKP2 KIT ASIC4 TFDP2 SESN3 SLC25A14P1 AC002366.3 SOFU1 FAT3 H3C13 VPS35
BRIP1 BNIP3P24 ZNF543 XKR6 PLXNC1 MFHAS1 ZSCAN25 CDCA2 AFF2 FERRY3 ZNF681 TLN2 CACHD1 TRIM6 ATP7A GDF11 U91328.2 NSMAF FANCI NCAPG ZNF732 POU2F1 SUV39H2 SNHG33 SLF2
